Organism: Homo sapiens
Source: Enrichr library Rummagene transcription factors
Set type: gene sets mined from supplementary tables of open-access papers
Resource: https://rummagene.com/

Genes (85):
FBXL16, TDRKH, GPRIN3, CACNA1I, GPR150, FBXL8, TTC39C, PCBP4, PHF19, TMEM116, SLC35G1, TSPAN18, KIF2A, ANK3, GRPEL2, IGSF9B, CD2, BAG3, MDFIC, TRIM35, DOCK9, TNFRSF4, NMT2, CD28, WWP1,
SKAP1, AP3M2, CCDC85C, CDC14A, ITM2A, AQP3, HAPLN3, CLIC5, ATP8B2, GPD1L, FOXP3, TRAT1, MAF, TC2N, BCL11B, ST8SIA1, CRBN, ETS1, ZNF365, TRIM46, LRIG1, RIC8B, PTPN13, TNFRSF25, GREM2,
CEP170B, CTLA4, ACE, INPP4B, IGFBP3, AGFG2, PRKCQ, DRC2, DPP4, CD5, HLF, GIPC1, CCND2, MFHAS1, ICOS, POGLUT3, ACVR2A, BOLA3, LCK, IL7R, NAP1L2, KALRN, LTBP4, LRFN3, CD6,
RASGRP1, GOLGA7B, FBLN7, SPTAN1, TRAF1, MB21D2, ITK, CCR4, LIMA1, TSHZ2

Set: PMC4196925-pone.0109760.s005.xlsx-Supp Table 1 Genes In Immune mo-MAF Mod MAF
Study: PMC4196925
